GO term: negative regulation of natural killer cell activation
Species: Macaca mulatta
Database: Gene Ontology annotations
Description: Any process that stops, prevents, or reduces the frequency, rate or extent of natural killer cell activation.
Identifier: GO:0032815
Synonyms: down regulation of natural killer cell activation; down-regulation of natural killer cell activation; downregulation of natural killer cell activation; negative regulation of NK cell activation
Parent terms: is a regulation of natural killer cell activation; is a negative regulation of lymphocyte activation
Regulates: negatively regulates natural killer cell activation
Aspect: biological process
Evidence codes: IEA electronic annotation

Genes annotated directly: involved in, IEA (6):
CLEC12A, CLNK, FGR, HAVCR2, MAMU-E, PIBF1
